MEF2D (Homo sapiens): relations recorded in curated interaction databases

MEF2D interacts with AKT1 (BioGRID) [PMID 34941261]; APP (BioGRID) [PMID 21832049]; AR (IntAct/BioGRID) [PMID 33640491]; ASCL1 (BioGRID) [PMID 8900141]; ASF1A (BioGRID) [PMID 34079125]; ASH2L (BioGRID) [PMID 18026121]; ATF1 (BioGRID) [PMID 26344197]; AUH (BioGRID) [PMID 35831314]; BAG2 (BioGRID) [PMID 33961781]; BMI1 (IntAct) [PMID 34316702]; CABIN1 (BIND/BioGRID) [PMID 10531067, 10933397, 15902271]; CACNG2 (HPRD) [PMID 15902271]; CARM1 (BioGRID) [PMID 19188441]; CASP7 (HPRD) [PMID 11904443]; CDK6 (IntAct/BioGRID) [PMID 22094256]; COPS5 (IntAct/BioGRID) [PMID 20936779]; DNMT3L (BioGRID) [PMID 24952347]; EP300 (BioGRID/HPRD) [PMID 10825153, 10933397, 11096067]; ERG (IntAct/BioGRID) [PMID 35140242]; FBXO7 (BioGRID) [PMID 27503909]; FHIP1B (IntAct) [PMID 34882091]; FUS (BioGRID) [PMID 26344197]; HDAC1 (BioGRID) [PMID 20590529]; HDAC3 (BioGRID) [PMID 17158926]; HDAC4 (BioGRID/HPRD) [PMID 10523670, 16166628, 16356933, 17158926, 27684187].
MEF2D interacts with HDAC5 (IntAct/BioGRID/HPRD) [PMID 12896970, 20211142]; HIRA (BioGRID) [PMID 21414300]; HNF1B (IntAct/BioGRID) [PMID 35140242]; HSPA8 (BioGRID) [PMID 33961781]; HTT (IntAct) [PMID 17500595]; IRF4 (IntAct/BioGRID) [PMID 35140242]; JUN (IntAct/BioGRID) [PMID 25609649]; KAT2B (BioGRID) [PMID 17158926]; KLF16 (IntAct/BioGRID) [PMID 35140242]; KLF3 (IntAct/BioGRID) [PMID 35140242]; KLF5 (IntAct/BioGRID) [PMID 35140242]; KLF8 (IntAct/BioGRID) [PMID 35140242]; KMT2D (BioGRID) [PMID 18026121]; LHX1 (IntAct/BioGRID) [PMID 35140242]; LHX2 (IntAct/BioGRID) [PMID 35140242]; LHX3 (IntAct/BioGRID) [PMID 35140242]; LHX4 (IntAct/BioGRID) [PMID 35140242]; MAPK14 (IntAct/BioGRID) [PMID 20936779, 26186194, 28514442, 33961781]; MAPK7 (BioGRID/HPRD) [PMID 9753748]; MEF2A (IntAct/BioGRID/HPRD) [PMID 8798771, 20590529, 25609649, 33961781]; MEF2B (IntAct/BioGRID) [PMID 28514442, 33961781]; MEF2C (HPRD) [PMID 9858528]; MEN1 (BioGRID) [PMID 18026121]; MOV10 (BioGRID) [PMID 22658674]; NFATC2 (BioGRID/HPRD) [PMID 10944115].
MEF2D interacts with NUP35 (BioGRID) [PMID 32344865]; NXF1 (BioGRID) [PMID 22658674]; PAX7 (IntAct/BioGRID) [PMID 35140242]; PAX8 (IntAct/BioGRID) [PMID 35140242]; PAX9 (IntAct/BioGRID) [PMID 35140242]; PKM (IntAct) [PMID 24606918]; PML (BioGRID) [PMID 34795231]; PPP1CA (BioGRID) [PMID 29669786]; PRKACA (BioGRID) [PMID 18299387]; PRMT5 (BioGRID) [PMID 19188441]; RBBP5 (BioGRID) [PMID 18026121]; RBPJ (BioGRID) [PMID 36129980]; RXRA (BioGRID) [PMID 35831314]; SENP3 (BioGRID) [PMID 15743823]; SHMT2 (BioGRID) [PMID 22658674]; SKP2 (BioGRID) [PMID 25733682]; SMG7 (BioGRID) [PMID 29395067]; SNCA (BioGRID) [PMID 18541383]; SOX2 (IntAct/BioGRID) [PMID 35140242]; SOX6 (IntAct/BioGRID) [PMID 35140242]; SP1 (BioGRID/HPRD) [PMID 12213324]; SP7 (IntAct/BioGRID) [PMID 35140242]; TAX1BP3 (BioGRID) [PMID 33961781]; TEAD1 (IntAct/BioGRID) [PMID 35140242]; TERF2IP (BioGRID) [PMID 34079125].
MEF2D interacts with THOC1 (BioGRID) [PMID 29395067]; TIPARP (BioGRID) [PMID 35439318]; TLK2 (IntAct) [PMID 33323470]; TLX1 (IntAct/BioGRID) [PMID 35140242]; TRIM37 (BioGRID) [PMID 32908313]; WRAP53 (BioGRID) [PMID 33961781]; XPO1 (BioGRID) [PMID 26673895]; YWHAG (IntAct/BioGRID) [PMID 36931259]; YWHAH (IntAct/BioGRID) [PMID 36931259]; YWHAQ (IntAct/BioGRID/HPRD) [PMID 11433030].